Congenital contracture
Homo sapiens, Human Phenotype Ontology gene annotations

One or more flexion contractures (a bent joint that cannot be straightened actively or passively) that are present at birth.

Identifier: HP:0002803
Synonyms: congenital contractures; Congenital joint contractures
Parent terms: is a Flexion contracture
Child terms with annotated genes: Arthrogryposis multiplex congenita (126); Distal arthrogryposis (30); Congenital foot contractures (2); Congenital foot contraction deformities (1); Congenital finger flexion contractures (12)

Genes with this phenotype in their diseases (32):
- NALCN (sodium leak channel, non-selective): congenital contractures of the limbs and face, hypotonia, and developmental delay (OMIM:616266)
- MYH2 (myosin heavy chain 2): myopathy, proximal, and ophthalmoplegia (OMIM:605637)
- FKRP (fukutin related protein): muscular dystrophy-dystroglycanopathy (congenital with brain and eye anomalies), type A1 (OMIM:236670)
- COL12A1 (collagen type XII alpha 1 chain): Myopathic Ehlers-Danlos syndrome (ORPHA:536516, occasional)
- AUTS2 (activator of transcription and developmental regulator AUTS2): Autism spectrum disorder due to AUTS2 deficiency (ORPHA:352490, occasional)
- PIEZO2 (piezo type mechanosensitive ion channel component 2): Marden-Walker syndrome (OMIM:248700)
- FBN2 (fibrillin 2): Congenital contractural arachnodactyly (ORPHA:115, very frequent)
- LMOD3 (leiomodin 3): nemaline myopathy 10 (OMIM:616165, 6/21)
- ALG14 (ALG14 UDP-N-acetylglucosaminyltransferase subunit): myopathy, epilepsy, and progressive cerebral atrophy (OMIM:619036, 3/5)
- TSEN54 (tRNA splicing endonuclease subunit 54): pontocerebellar hypoplasia type 4 (OMIM:225753, 2/4)
- CACNA1E (calcium voltage-gated channel subunit alpha1 E): developmental and epileptic encephalopathy, 69 (OMIM:618285, 13/30)
- MUSK (muscle associated receptor tyrosine kinase): fetal akinesia deformation sequence 1 (OMIM:208150, 5/5)
- ASXL1 (ASXL transcriptional regulator 1): Bohring-Opitz syndrome (ORPHA:97297, frequent)
- POMT2 (protein O-mannosyltransferase 2): muscular dystrophy-dystroglycanopathy (congenital with brain and eye anomalies), type A2 (OMIM:613150); muscular dystrophy-dystroglycanopathy (congenital with brain and eye anomalies), type A1 (OMIM:236670)
- PAX7 (paired box 7): myopathy, congenital, progressive, with scoliosis (OMIM:618578, 1/4)
- DNM2 (dynamin 2): fetal akinesia-cerebral and retinal hemorrhage syndrome (OMIM:615368)
- KIF26A (kinesin family member 26A): cortical dysplasia, complex, with other brain malformations 11 (OMIM:620156, 1/5)
- GFM2 (GTP dependent ribosome recycling factor mitochondrial GFM2): combined oxidative phosphorylation deficiency 39 (OMIM:618397, 2/2)
- ZBTB42 (zinc finger and BTB domain containing 42): lethal congenital contracture syndrome 6 (OMIM:616248, 3/3)
- VRK1 (VRK serine/threonine kinase 1): pontocerebellar hypoplasia type 1A (OMIM:607596)
- ERGIC1 (endoplasmic reticulum-golgi intermediate compartment 1): arthrogryposis multiplex congenita 2, neurogenic type (OMIM:208100)
- CHST14 (carbohydrate sulfotransferase 14): Musculocontractural Ehlers-Danlos syndrome (ORPHA:2953, very frequent)
- ADGRG6 (adhesion G protein-coupled receptor G6): lethal congenital contracture syndrome 9 (OMIM:616503)
- STAC3 (SH3 and cysteine rich domain 3): Native American myopathy (ORPHA:168572, frequent)
- TBX4 (T-box transcription factor 4): 17q23.1q23.2 microdeletion syndrome (ORPHA:261279, occasional)
- DSE (dermatan sulfate epimerase): Musculocontractural Ehlers-Danlos syndrome (ORPHA:2953, very frequent)
- NEB (nebulin): nemaline myopathy 2 (OMIM:256030)
- LARGE1 (LARGE xylosyl- and glucuronyltransferase 1): muscular dystrophy-dystroglycanopathy (congenital with brain and eye anomalies), type A1 (OMIM:236670)
- DPM2 (dolichyl-phosphate mannosyltransferase subunit 2, regulatory): congenital muscular dystrophy with intellectual disability and severe epilepsy (OMIM:615042)
- RYR3 (ryanodine receptor 3): congenital myopathy 20 (OMIM:620310, 1/2)
- POMT1 (protein O-mannosyltransferase 1): muscular dystrophy-dystroglycanopathy (congenital with brain and eye anomalies), type A1 (OMIM:236670)
- FKTN (fukutin): muscular dystrophy-dystroglycanopathy (congenital with brain and eye anomalies), type A1 (OMIM:236670)

Genes in whose patients this phenotype was looked for and not seen (1):
- TSEN54 : pontocerebellar hypoplasia type 2A (OMIM:277470, 0/34)

Further genes annotated to more specific terms (133):
- EEFSEC (eukaryotic elongation factor, selenocysteine-tRNA specific)
- TRIP13 (thyroid hormone receptor interactor 13)
- INS (insulin)
- GLI3 (GLI family zinc finger 3)
- MYO9A (myosin IXA)
- MTRFR (mitochondrial translation release factor in rescue)
- ERBB3 (erb-b2 receptor tyrosine kinase 3)
- BICD2 (BICD cargo adaptor 2)
- SLC6A9 (solute carrier family 6 member 9)
- ACADM (acyl-CoA dehydrogenase medium chain)
- PRG4 (proteoglycan 4)
- MYBPC1 (myosin binding protein C1)
- KIF14 (kinesin family member 14)
- NRCAM (neuronal cell adhesion molecule)
- RAPSN (receptor associated protein of the synapse)
- IBA57 (iron-sulfur cluster assembly factor IBA57)
- GNB2 (G protein subunit beta 2)
- KIDINS220 (kinase D interacting substrate 220)
- GNPTAB (N-acetylglucosamine-1-phosphate transferase subunits alpha and beta)
- TRPV4 (transient receptor potential cation channel subfamily V member 4)
- DHCR24 (24-dehydrocholesterol reductase)
- ERCC1 (ERCC excision repair 1, endonuclease non-catalytic subunit)
- SLC35A3 (solute carrier family 35 member A3)
- CHRNA1 (cholinergic receptor nicotinic alpha 1 subunit)
- TUBA1A (tubulin alpha 1a)
- ZMPSTE24 (zinc metallopeptidase STE24)
- SLC5A7 (solute carrier family 5 member 7)
- MED13L (mediator complex subunit 13L)
- KIF5C (kinesin family member 5C)
- CNTNAP1 (contactin associated protein 1)
- COQ4 (coenzyme Q4)
- ACTA1 (actin alpha 1, skeletal muscle)
- PIGS (phosphatidylinositol glycan anchor biosynthesis class S)
- HSPG2 (heparan sulfate proteoglycan 2)
- CHAT (choline O-acetyltransferase)
- TBCD (tubulin folding cofactor D)
- MYH3 (myosin heavy chain 3)
- NUP88 (nucleoporin 88)
- SRPX2 (sushi repeat containing protein X-linked 2)
- ATAD1 (ATPase family AAA domain containing 1)
- AGTPBP1 (ATP/GTP binding carboxypeptidase 1)
- CEP55 (centrosomal protein 55)
- PIP5K1C (phosphatidylinositol-4-phosphate 5-kinase type 1 gamma)
- SYNE1 (spectrin repeat containing nuclear envelope protein 1)
- SLC18A3 (solute carrier family 18 member A3)
- STAT3 (signal transducer and activator of transcription 3)
- ADAT3 (adenosine deaminase tRNA specific 3)
- CAPN3 (calpain 3)
- ZNHIT3 (zinc finger HIT-type containing 3)
- VIPAS39 (VPS33B interacting protein, apical-basolateral polarity regulator, spe-39 homolog)
- TOR1A (torsin family 1 member A)
- LGI4 (leucine rich repeat LGI family member 4)
- LMNA (lamin A/C)
- ERCC2 (ERCC excision repair 2, TFIIH core complex helicase subunit)
- ALG3 (ALG3 alpha-1,3- mannosyltransferase)
- CHASERR (CHD2 adjacent suppressive regulatory RNA)
- GCK (glucokinase)
- REEP1 (receptor accessory protein 1)
- PLXND1 (plexin D1)
- KCNJ11 (potassium inwardly rectifying channel subfamily J member 11)
- TNNI2 (troponin I2, fast skeletal type)
- LAMA5 (laminin subunit alpha 5)
- NEK9 (NIMA related kinase 9)
- ZC4H2 (zinc finger C4H2-type containing)
- FKBP10 (FKBP prolyl isomerase 10)
- EXOC7 (exocyst complex component 7)
- SLC25A46 (solute carrier family 25 member 46)
- ABCC8 (ATP binding cassette subfamily C member 8)
- SCYL2 (SCY1 like pseudokinase 2)
- SHPK (sedoheptulokinase)
- GFPT1 (glutamine--fructose-6-phosphate transaminase 1)
- KCNK9 (potassium two pore domain channel subfamily K member 9)
- EXOSC9 (exosome component 9)
- ERCC6 (ERCC excision repair 6, chromatin remodeling factor)
- MAGEL2 (MAGE family member L2)
- MYPN (myopalladin)
- KLHL41 (kelch like family member 41)
- UBA1 (ubiquitin like modifier activating enzyme 1)
- GLE1 (GLE1 RNA export mediator)
- EXOSC8 (exosome component 8)
- BLTP1 (bridge-like lipid transfer protein family member 1)
- SCN4A (sodium voltage-gated channel alpha subunit 4)
- RIPK4 (receptor interacting serine/threonine kinase 4)
- FAM20C (FAM20C golgi associated secretory pathway kinase)
- ASCC1 (activating signal cointegrator 1 complex subunit 1)
- OTUD5 (OTU deubiquitinase 5)
- ITGB4 (integrin subunit beta 4)
- MYOD1 (myogenic differentiation 1)
- CCDC47 (coiled-coil domain containing 47)
- TPM3 (tropomyosin 3)
- GBE1 (1,4-alpha-glucan branching enzyme 1)
- LZTR1 (leucine zipper like post translational regulator 1)
- PI4KA (phosphatidylinositol 4-kinase alpha)
- ADAMTS15 (ADAM metallopeptidase with thrombospondin type 1 motif 15)
- CFL2 (cofilin 2)
- YY1 (YY1 transcription factor)
- KIF21A (kinesin family member 21A)
- KAT6B (lysine acetyltransferase 6B)
- KLHL40 (kelch like family member 40)
- GLDN (gliomedin)
- KBTBD13 (kelch repeat and BTB domain containing 13)
- CDK5 (cyclin dependent kinase 5)
- DST (dystonin)
- TPM2 (tropomyosin 2)
- GBA1 (glucosylceramidase beta 1)
- MYH8 (myosin heavy chain 8)
- TRIP4 (thyroid hormone receptor interactor 4)
- ADGRG1 (adhesion G protein-coupled receptor G1)
- PLEC (plectin)
- CLCN3 (Cl-/H+ antiporter 3)
- ITGA6 (integrin subunit alpha 6)
- SMPD4 (sphingomyelin phosphodiesterase 4)
- ALPK3 (alpha kinase 3)
- CHRNE (cholinergic receptor nicotinic epsilon subunit)
- THOC2 (THO complex subunit 2)
- MORC2 (MORC family CW-type zinc finger 2)
- ZNF335 (zinc finger protein 335)
- PDX1 (pancreatic and duodenal homeobox 1)
- ERCC5 (ERCC excision repair 5, endonuclease)
- SOX10 (SRY-box transcription factor 10)
- CHMP1A (charged multivesicular body protein 1A)
- TGFB3 (transforming growth factor beta 3)
- EXOSC3 (exosome component 3)
- FLVCR1 (FLVCR choline and heme transporter 1)
- DOK7 (docking protein 7)
- VPS33B (VPS33B late endosome and lysosome associated)
- PLOD2 (procollagen-lysine,2-oxoglutarate 5-dioxygenase 2)
- CHRNG (cholinergic receptor nicotinic gamma subunit)
- RFT1 (RFT1 glycolipid translocator homolog)
- REV3L (REV3 like, DNA directed polymerase zeta catalytic subunit)
- PPP3CA (protein phosphatase 3 catalytic subunit alpha)
- ADCY6 (adenylate cyclase 6)
- FIG4 (FIG4 phosphoinositide 5-phosphatase)
